congenital myasthenic syndrome 9
Rattus norvegicus, Alliance of Genome Resources disease annotations

A congenital myasthenic syndrome characterized by autosomal recessive inheritance of defects in postsynaptic neuromuscular junctions, reduced miniature endplate potential amplitude, proximal muscle weakness and episodic respiratory insufficiency that has material basis in homozygous or compound heterozygous mutation in the MUSK gene on chromosome 9q31.

Identifier: DOID:0110670
Synonyms: CMS9; congenital myasthenic syndrome 9, associated with acetylcholine receptor deficiency
Parent terms: is a autosomal recessive disease; is a congenital myasthenic syndrome
Evidence codes: IEA electronic annotation

Associated genes (1):
- Musk (muscle associated receptor tyrosine kinase): implicated via orthology, IEA based on MUSK (Hsa), Musk (Mmu)
